# GO0004000 adenosine deaminase activity

Organism: Mus musculus
Source: miEAA, miRWalk GO mature

microRNAs (6):
mmu-miR-124-3p, mmu-miR-149-5p, mmu-miR-301b-3p, mmu-miR-30e-5p, mmu-miR-34b-5p, mmu-miR-362-5p
